YAP1 (Yes1 associated transcriptional regulator) (part 1 of 6)
Homo sapiens, GTRD 20.06

Method: at least one ChIP-seq meta-cluster of the factor in the promoter, -1000 to +100 bp from the transcription start site

Bound genes (15055):
NIT1, METTL17, SNX13, CYP20A1, TSPAN13, C14orf119, PPP3CA, MAS1L, PJVK, TBPL1, ENSG00000267321, HMGA2, LRAT, ITGB1BP1, ENSG00000260537, SEMA4G, PXK, SNRPA, ENSG00000280717, MIR548Z, ENSG00000250753, MIR196A1, PAXBP1, TAF4B, ZNF264,
ATP23, KANK2, ZNF799, AL353708.1, GCNT2, AC145285.6, MIR1915, AC093752.3, GSDME, PPM1L, JADE1, CAT, LOC100288637, PTEN, PGBD4, ACSBG1, PIAS3, EIF2AK4, ENSG00000272869, LDB1, AHI1-DT, USP34, COX10, ZNF687, IGF1R,
PRKCI, SNX21, GOPC, AL355482.1, ENSG00000274396, RIT1, CCNG1, NIPBL, ZSCAN22, ELMO1, ENSG00000224436, IL20RB, NFATC2, F13A1, ENSG00000260778, AL049648.1, ZNF8-DT, TIMM8B, SCD, RPL35A, ADGRE2, ENSG00000270982, ENSG00000237892, ENSG00000236269, ABRAXAS2,
SNORD1C, DIDO1, SPEG, PLA2G15, SPAG17, ABHD8, MYLK3, CPED1, AC090826.2, PAPSS1, TACC1, ENSG00000265257, GDF9, GRB7, NDUFB9, ARAP2, ATP6V0A1, RN7SKP190, POLK, SUSD6, MYL6, STT3B, SRSF5, TMX1, TRPS1,
CLDN2, MMP24OS, RWDD1, NEU3, ADGRG6, C1orf35, TMEM144, C3orf62, ATG16L1, RPA3, AC023034.2, ENSG00000218996, ENSG00000233684, ABHD3, GBA1, DDX56, RASSF4, PLAA, ENSG00000283117, ZCWPW2, LMOD3, ENSG00000256098, DPYSL3, ENSG00000271949, TIAL1,
DPH1, GPR20, DEDD, CCDC24, TMCO4, AC117500.3, ZNF521, TDRD12, INKA2-AS1, CARF, ENSG00000119812, TRAPPC3, SURF4, CDHR3, ENSG00000230124, TUBB4B, ZNF892, JADE2, MTNAP1, ORMDL2, NT5C2, ZNF256, MCPH1, SPATA41, CHURC1,
ZDHHC12, MTND5P11, FAM47E, ENSG00000188185, CATSPER1, FAM174C, METTL18, ENSG00000255234, MFAP3, AP001267.1, HAVCR1, UBE2B, HERPUD2, ENSG00000263934, ATRN, ZNF767P, IMPACT, PSD2-AS1, FAM216A, RNU6-1272P, ZFP14, AL590714.1, BCL9L, CMAS, LOC124900637,
MRS2, SND1, C1orf167, EMC4, DNAJA4, KLHL2, APOO, ENSG00000279502, LINC02307, ZNF517, GPM6A, ENSG00000254333, NBN, TTLL3, OBSCN-AS1, LYST, TAF7, MRPL3, U7, SPIN1, PAIP1, NCAM1, ENSG00000267676, ENSG00000256030, ZNF3,
7SK, TNFSF12, KIF18A, MIR128-2, GOT1-DT, TMEM11-DT, TMEM69, HYI-AS1, COPS7A, SAA1, PLEKHA6, ADCY6-DT, UNKL, THAP7-AS1, ZNF230-DT, MIR3936HG, CEBPZ, ENSG00000272762, ENSG00000271680, Z98752.4, ZNF773, HSPB7, HDAC2, AL136307.1, BMI1,
LINC02950, MC2R, OSBPL10, SH3BP1, AMOTL1, PTPRF, ATMIN, AC021733.2, NUDT22, ENSG00000277502, JAK2, BCL9, ZMYM3, SPA17, PTPN2, ELSPBP1, COQ6, BIN3, ENSG00000229468, ANTKMT, RTRAF, GMPPB, MIDN, METTL1, NEIL3,
TRIB3, NARS1, PRIMPOL, HNRNPA1, ZHX1, AC099811.5, YIPF2, SAMHD1, GNB1, ENSG00000281348, TBC1D9B, RSPO2, CCDC112, SLC25A19, MRPL10, DELEC1, RNF4, TBL2, ENSG00000259521, LOC283038, ENSG00000205534, LINC02518, MCM3AP, SERPINA4, MMP1,
GRAMD1B, TMEM126A, C4orf33, RNU4-11P, KRAS, AC239800.2, TP53TG5, RPS29, ENSG00000120709, SEPTIN4-AS1, CHCHD3, EMC9, AC018926.2, IL7R, EFR3A, RAF1, DNAJC21, ENSG00000272162, UAP1, DACT1, C17orf100, MIR4733, AC008543.5, MKI67, FMO1,
PEX12, GGNBP2, MYO1C, RBM25, DZIP3, MFAP4, HSD17B14, LSP1, MARCHF6, IGKV3-20, AC091588.2, FBXO33, RFX2, C1QTNF1, ALDH3A1, TMEM230, POLR2B, MYORG, RUNDC3B, LUC7L, PLSCR4, FRAS1, ENSG00000252284, MIR4257, RPL8,
RNF152, PWWP2A, POC1A, CBR1, PLCH1, ACTB, ENSG00000279806, LETMD1, RNASEH2C, MTFMT, DMKN, ZNF544, CNN3, BICRA-AS2, ENSG00000224167, PIF1, AFG3L2, ENSG00000256028, TMEM161A, STAT5B, ENSG00000259712, AAGAB, DHX32, DLX2-DT, UBE2T,
CACHD1, MED4, AUTS2, LINC00536, ANGPTL6, NSD1, DNAH7, TMEM101, AL161937.1, HAND2, MIR5188, ACAD9, LINC01851, ZNF554, AC242426.3, ENSG00000214439, NLN, STK16, KCNV1, MRPL34, MRPL48, SNTA1, ATP5F1C, CHMP1B, ABCC4,
RANBP3-DT, UCP1, TONSL, BHLHE22-AS1, AP3M2, ENSG00000279992, ENSG00000239445, CIZ1, RAB5IF, HOXB8, ENSG00000184523, ENSG00000197536, LYPD6B, NCBP3, KDM4B, LINC01350, SKA2, RPS14P10, ENSG00000225549, ATG13, DCK, ZNRF3-AS1, BLTP3B, LINC00910, AC022509.3,
GZF1, OGFOD3, SCARNA13, CEP290, TENT4A, KIF17, ZNF677, ENSG00000260657, THUMPD2, MIR3928, STRC, CNTN4, ENTREP3, F3, ENSG00000228081, MIR4500HG, TXLNG, ADM, EML6, PAG1, RAP2C-AS1, PRIMA1, ENSG00000233098, TRPM3, ARHGEF2-AS2,
AC025370.1, SEC11C, PSMD2, SETBP1, BPGM, AGAP2-AS1, GORASP2, H3-3A, UPF1, H2AJ, AL031772.1, LARS2, ENSG00000280367, GNS, SEPHS1, KRT82, TMEM253, ZNF687-AS1, MIR596, IDE, DNAJC7, CLDN10-AS1, PPRC1, DNAH14, RPSAP52,
SLC25A27, CBLL1-AS1, CACNB2, Z94721.1, ABTB1, ENSG00000265262, PAICS, LINC01703, ENSG00000269303, CYCS, SMAD3, CAMK2N2, MRE11, ENSG00000248222, DUSP4, KHDC4, NUDCD2, FLNB, WDR73, THAP9-AS1, UTP25, AC007950.2, SPRR1B, CPEB2, ARHGAP10,
AL358781.1, ENSG00000228274, POU6F2, PCDHGC3, SNORA63, CCDC167, AC118553.1, RRAS2, LOC124900476, SPAG1, GEMIN2, VARS1, HNRNPH3, CASC3, DIAPH3, TPM4, HSDL1, VDAC1, FDXR, RNF17, NIF3L1, ENSG00000254860, BLMH, PAPSS2, TRAPPC13,
PARP2, RUSC1-AS1, SRBD1, MIR3973, DYNC2LI1, ZSCAN25, ENSG00000228782, DDX59-AS1, ENSG00000214826, AMBRA1, ENSG00000253695, MT-TA, IL32, AC104532.2, GNA15-DT, SNX25, TAPT1-AS1, PRRG1, PLA2G4C, ENSG00000247317, ENSG00000256500, XRCC3, PUS7L, ANAPC13, RBM48,
TMEM98, TFB2M, SUCLG2, AGGF1P8, AC099314.1, SPRY1, IDNK, TLCD1, SAT1, AC108482.1, RECQL, UNC5B, CHPT1, KIAA0319L, AKAP8L, ANKRD24, RNA5SP481, AC020659.2, PNKD, DLG3, NAT2, PCDHB2, ECI1, ENSG00000223813, FBXL3,
METTL26, CD99, C19orf73, LINC01895, SNORA22, ENSG00000259424, KY, ZNF555, PARP16, LINC03146, BAIAP2L1, NR1D1, AC068831.6, AC074050.2, ENSG00000212978, TNFRSF10D, SPIRE1, MCM10, GPR19, STOML2, CSK, CYB561D1, ENSG00000277188, RPSAP31, TRIM2,
RBX1, LOC124904411, EXOSC2, C4orf46, ENSG00000235549, PLEKHA5, ENSG00000271543, CREBRF, PLK3, HIPK3, AC079447.1, UBR1, OSBPL3, GTF2H2C, CR382287.2, PPP1R14B-AS1, ENSG00000254929, CKLF-CMTM1, SDHC, MORC3, AL157392.4, AC011601.1, FBXO31, PFKP, ENSG00000277108,
AC137834.2, AP005436.2, KIF3C, LOC105373888, AC008676.1, MIR449C, ELOA-AS1, HMGB1P50, DANT2, FDFT1, FAM110C, ZSCAN20, GNA11, TRIM6-TRIM34, AC097478.3, MX1, LOC124904769, LOC105373974, ENSG00000257303, ENSG00000254027, FEZ2, ENSG00000244167, VAPB, ENSG00000228393, RNU6-282P,
ENSG00000158169, SERPINA1, EFNA5, ENSG00000282682, HERC4, PRKG2-AS1, ENSG00000244513, TMOD3, TSPAN10, SEC61G-DT, AC114401.1, R3HDM4, RBMS3, VMP1, NEMP1, ENSG00000253395, CPNE1, HMGN2, HMOX2, AL138762.1, TMEM129, ARPC2, H3P42, MAU2, ENSG00000257649,
RPS15A, NFIA, KCTD2, STXBP5-AS1, ZNF426, PRR16, AF124730.1, PRTG, GRAMD2B, GRM5, BICD1, CRB2, CRACDL, AL392046.1, PDPR, LINC01607, THSD4, ENSG00000255254, WSCD1, CSDE1, ENSG00000228350, RPL30P9, CYP1A1, RERE, HINT2,
MT-TG, FAM86C2P, CALHM5, AC020978.4, ENSG00000227241, RNVU1-15, TTYH2, ANKRD6, RASSF1-AS1, OTULIN-DT, ANXA4, ENSG00000203441, EPM2A-DT, MTERF4, AC100835.1, ATAD3B, SMARCAL1, NAA50, AC110769.2, ENSG00000238755, KCTD9, MIR3181, NUP153, AP005120.1, PUM2,
ENSG00000272562, ENSG00000259441, CLCC1, G3BP2, AGBL2, MT-CO1, UBXN6, FCHSD2, SART3, TMUB1, MOB3C, ENSG00000233664, ALG11, ENSG00000250629, C16orf95-DT, FOXP4, PTGES2-DT, HIPK1-AS1, SF1, CFAP298-TCP10L, MYO9A, SENP1, AC120024.1, TMEM232, GTF3C5,
NSUN2, EPPK1, CSTPP1, Z97198.1, ENSG00000241095, RAD51B, ARL14EP, RAET1K, EEF1DP5, TRIO, KDM2B, LAMA3, PLEKHA3, CCDC9, TIMM17B, ORC5, PSPC1, FAM89A, LINC02205, MIR3190, PIPOX, AP005131.2, ENSG00000231566, TMEM116, PHC3,
ENSG00000261242, ABT1, ANK1, MT1X, PARD6A, SLC35A4, HCN3, RP2, PECR, PIGH, ENSG00000260493, AP000350.5, MIR4733HG, RFPL3S, AC006441.3, CCDC126, NDUFAB1, LECT2, AL158206.1, EEF1A1P23, SLC22A17, ENSG00000236514, FBXL18, ARIH2, DEPDC1-AS1,
PPP1R7, STMND1, DTX4, CAD, ZC2HC1C, ENSG00000260219, INPPL1, KLK8, SLC25A12, NDUFB11, USP2-AS1, CSRNP1, LINC01970, NAPA, NEIL2, CAMKK1, CFL1P1, DENND5B-AS1, MIR3178, ALK, MT-TY, WDR59, ACTR3C, NOTCH1, INO80E,
SSRP1, ENSG00000223478, LIPG, CUL4A, PPP2R5E, ENSG00000228801, CLEC4OP, NECTIN1, PXYLP1, TMEM123-DT, SLC46A3, ENSG00000251437, ENSG00000264300, ENSG00000224441, KPNA2, RPS10-NUDT3, ENSG00000254233, MAP2K5-DT, ENSG00000259788, ENSG00000228327, USP28, TBK1, LOC153910, MRPS7, SLC35F3,
MIR3912, MANSC1, GFRA1, SACK1G, BDH1, PABIR1, SMIM14-DT, CLEC3A, APLP2, FRMD4A, AC015726.1, AC008957.3, RPL3P11, HEY2-AS1, EIF3B, AC090844.2, NRP1, GPR137, ZNF608, SLC35G2, LANCL2, ENSG00000270702, VPS13B-DT, SYT1, F8,
TMEM33, GTF2E2, GYS1, HCG15, RPL23AP21, FIS1, ENSG00000251940, SERPINB6, ENSG00000280537, ANKFN1, LOC100271832, ENSG00000275559, PCSK4, ZSCAN21, ZNF845, PDE2A, GDNF, DIXDC1, PNKP, MEGF8, IFI30, METTL5, SS18L2P2, PPIC, PCTP,
PTGES3L-AARSD1, LINGO1-AS1, TEX14, LRRC40, AC012313.9, TRAF7, AL359711.2, CATSPERD, SNX9, ENSG00000257097, GTPBP1, TFAP4, EIF4A3, DDR1, PLA2R1, MIR2113HG, BRD10, SNORA57, ENSG00000282940, TMEM138, THYN1, TYW5, ODAD4, PPP2R2D, SLC49A4,
AC233992.3, UPP1, CREB3L2-AS1, PIGA, ENSG00000256632, DCTN6, TMEM51-AS1, AL353052.2, CHCHD10, XRCC1, ABCG1, MIR550A2, STX6, PTBP2, SFN, ENSG00000230955, FGD6, LINC02226, LINC01780, CCDC77, COMMD9, TARDBPP2, SAMD8, GABARAPL1, CANX,
TLR5, JTB-DT, IFT140, ENSG00000280417, SLC25A10, URI1, ENSG00000259086, ZRANB3, ANKRD34A, LPAR2, ENSG00000268870, TMPRSS13, RPS15, KCNF1, GFI1, ADAM19, JRKL, AC051619.7, COL16A1, ESRP2, ZNF236, MASP1, PRMT3, AP001107.5, ZNF547,
MAT2B, RIDA, PTBP1, KRT15, FAM114A1, PTPN12, ZNF280D, LINC00506, AL451042.1, CIITA, TRAF3IP2-AS1, ENSG00000256646, ZBED3, KAZALD1-DT, CNOT4, EBPL, ZNF384, AC126407.1, LOC100420127, POGLUT2, AC087627.1, FHL1, ENSG00000275294, C1QTNF6, UFC1,
SNRPD3, LINC01821, GTF2H1, CLEC9A, ZFP62, CMIP, ENSG00000234678, CCNF, SLC9A2, AC135178.4, SNORA53, SAP18, RPL7A, VPS13A-AS1, AL645924.1, ETNK1-DT, TMCC1-DT, COPS4, TRIM41, SLC17A5, KLHDC1, MAP3K6, XPNPEP3, DDHD2, MORC2,
AL121906.1, IARS2, ENSG00000244153, PPA1, KTN1, SV2A, CDC37L1, AC011524.2, ARHGAP40, LYRM7, TRMT13, UACA, MEMO1, NRAS, MAP2K2, FTH1, NHERF1, AC138393.3, ENSG00000204894, CASQ1, SLC1A4, BRIP1, FAM169BP, AL365295.1, ENSG00000275406,
KIF16B, IKZF5, DONSON, SRP14, CLN8-AS1, KCNB1, FADS1, AK7, PTPRA, ACOT2, ZFP41, BCAR4, E2F6, ENSG00000250770, MIR31, MAP1LC3A, CDK19, PLD3, DLC1, SLC35B2, ATF6-DT, SPNS1, CSRP2, UBL7-DT, PGLS,
ENSG00000260159, COX5B, FTX, HSD11B1-AS1, ENSG00000248050, ENSG00000256861, CHD7, TENT2, UBAC2, ST7L, AC051649.1, ALDH3A2, BAALC, AC135050.5, STEAP1, ZNF668, IFT46, CLN3, EIF3J-DT, ENSG00000236751, ABCA17P, AC023310.4, FHIP1A-DT, AGPS-DT, TMEM186,
THTPA, GPX3, ABI3BP, ENSG00000272081, DDX19A, SACK1B, RNF150, AC005342.1, SEC31A, GALNT9, NCOR2, PELO-AS1, ENSG00000004866, AC027277.2, RIPK2, CNP, ENSG00000257800, CEP70, MACROH2A2, ITGA5, CDX2, CDC26, ABCB10, USP3-AS1, KCTD21-AS1,
RNASE11, CHKB, PCOLCE, DAO, RNU6ATAC11P, PRR5, ASTN2, TBC1D17, PIGF, DOCK4, RARA, N4BP2, JMJD7-PLA2G4B, CCDC190, RBM42, PDE6D, RPL14P3, NF1, LINC00513, RAP1A, CCNT1, DGKA, ENSG00000271099, AL138966.2, RUFY3,
LOC124902453, BTBD9, FLVCR1-DT, SLC25A22, RNU12, CTSB, CNIH3-AS2, SLC10A7, TRIM62, BKGD, ALDH1B1, SCAMP3, CBY1, CCDC191, STT3A-AS1, TMEM223, SOCS2-AS1, CEP55, NGRN, H4C12, PRUNE2, ATP10B, AC021979.2, HM13-AS1, CDC6,
RACGAP1, ENSG00000223508, AC005288.1, FBXO45, ALG1L9P, ARRDC3-AS1, AC001226.1, MRPS16, CEP170B, DAAM1, NOS1AP, TALDO1, COMMD4, MAP2K7, AK6, EIF3E, GGPS1, FDPS, LARP1, TTC39A-AS1, ARHGAP31-AS1, ENSG00000271784, FLYWCH1, AFG2A, ENSG00000176222,
LOC100131465, SEMA5A, BIRC2, PLA2G6, MMP28, RN7SKP276, SERGEF, CDC42SE1, AKAP7, PXN, SMC5, CCDC134, MRPS18B, ENSG00000239523, BCO1, LAMTOR5-AS1, RNU1-76P, ENSG00000249240, GXYLT2, ZNF345, MLEC, ERMARD, AASDH, CDK12, ANXA8,
HELZ, CCND1, ZC3HC1, DMXL1, ANGEL1, ZNF337-AS1, ENSG00000251523, ADARB2, SEC16A, CDKN1C, ATRAID, SRCAP, NFATC3, CPVL, STAC, SDHAF2, ENSG00000270977, RORC, TRIM5, SNX29P2, AC092811.1, ANKRA2, LLPH-DT, ALDH1A3-AS1, ANKS1A,
TOLLIP-DT, ZNF391, POMGNT1, LOC105371083, ADAMTSL1, AC021678.2, SERPINA5, CBLN3, ENSG00000267001, AL512488.1, LOC105378073, SYT17, WDR36, LRRN4, LOC124900339, BHLHE41, PSMC3IP, ENSG00000244879, SLC35A5, SIRT5, ENSG00000273734, ENSG00000259867, ARID5B, ESR1, EMG1-1,
SNORA24, OBI1, STX10, UBA6-DT, THAP10, ENSG00000159239, DDX50, URB2, DMAP1, LINC01336, PURG, PAFAH1B1, FERRY3, MAP3K5, DDX52, PLPP6, OMA1, RNU6-9, ENSG00000258957, LINC00968, ZNF689, TAF10, SLC26A11, EPHX1, TNFRSF10C,
PRORSD1P, LDHB, EXOC2, ZNF765, CHSY1, DLG2, ENSG00000278678, CAV2-DT, EXTL3-AS1, TRIP6, OGFR, ADIRF, MXD1, ZFP69, SSR3, REXO4, PMEL, NFKBIL1, CTSH, MIGA2, ENSG00000232630, ENSG00000242162, AMDHD1, ADPGK, SLC35E1,
OAZ2, ENSG00000227845, ABHD13, GLYR1, YY1, FEN1, DNM1L, DDAH1, PAM, RILP, ZCWPW1, ANKRD9, PAPOLA, AC007405.3, ENSG00000250016, MIR4299, MAPK4, TMX2-CTNND1, AC134349.1, NUP62, SLC13A1, SLC25A32, ZNF830, ENSG00000271853, NHS,
ENSG00000225173, ING1, MEN1, ZNF653, ENSG00000280187, ENSG00000215158, PYGO2, PLK4, BCDIN3D, KDSR-DT, CPEB2-DT, SLX4IP, MAPK8, ENSG00000244124, KLF10, RBM5, RARB, REL, TSTD2, CHMP4A, LSM12, PLS3-AS1, PLEKHH3, ENSG00000279086, MIR3681HG,
ZNF511-PRAP1, RAP2B, ZNF329, ENSG00000235141, RHOT2, ITPKB, FAM86JP, ZBTB44-DT, TOR1AIP2, AC005332.1, COMTD1, MRPL2, TLR4, ENSG00000254552, GPR161, SNORA14B, HNRNPH1, FNDC3B, ENSG00000268107, SMG9, MIR583, ENSG00000273106, EYA3, ACAD8, LOC100287808,
AMER1, PPP1R15B, POLR3C, LRRC28, ADAM17, RAD9B, AC126696.1, ENSG00000260170, HSF2, COPS9, HCG25, SPECC1L-ADORA2A, MYEOV, AZI2, DTWD1, MIR30A, HDHD2, FAM162A, AC084125.1, AL049780.2, ATP5MC1, ZFP30, TNFSF10, LINC01558, SMAP1,
TOB2, PRDX2, KMT2B, AF213884.3, AC079949.1, PDE4A, RPIA, ENSG00000250705, DNAH3, ENSG00000237451, XPO6, RNF167, SLAMF7, ENSG00000215156, LINC01431, TMEM135, TFAP2C, SHC1, PTGFR, GUCA1A, CHPF2, P4HB, GTF2E1, EFCAB3, COL9A3,
DIPK1A, NQO2-AS1, PLAAT3, MAP9, RNASEH1, RNU6-1211P, ENSG00000258082, SF3A3, CDK2AP2, MBOAT1, TUBD1, ZNF692, ARL6IP5, IRF7, TMEM234, ZNF546, CENPW, METTL15, ZSWIM6, WHR1, ENSG00000236056, ZDHHC17, UBE2E2-DT, ZNF785, UQCRH,
ENSG00000225880, GSG1, UNC45A, CITED4, GAB1, RBM18, NDFIP2-AS1, TBX2, CHODL, GRIP1, LOC105370047, DNASE1L3, ENSG00000257906, SLC47A2, SLC45A3, RNVU1-26, AL732314.6, STMP1, BAG4, ENO1, STOML1, FOCAD, ENSG00000234076, CCR3, PITPNM1,
OTUD7B, SPICE1, LOC124900193, RN7SKP160, C11orf98, ENSG00000204352, ELP6, HNRNPUL2-BSCL2, AL359258.2, LINC00161, ENSG00000206120, TRIM39, PAPOLG, CDC20, KIF1C, KIF20A, ARHGEF28, MOB4, NDUFA13, RCCD1, LEPR, KLHDC3, ENSG00000234627, LINC02983, LEO1,
ENSG00000220347, AC005256.1, PREP, ENSG00000261147, PTHLH, ENSG00000271216, KCNAB3, TMEM87B, PSD4, ESR2, LOC105372703, ENSG00000255369, SAMD5, PTGIR, SLC1A5, AC008438.2, DSCC1, ATG2A, ATP6V1A, MARCHF6-DT, ENSG00000183514, ZNF563, SMPD4, PACSIN3, ENSG00000226747,
HECTD4, ENSG00000254635, ENSG00000277511, ENSG00000273154, AC010504.1, RAB34, MIR5092, GALNT2, SERPINE1, TRDMT1, COL20A1, SREBF1, BEND3, NIT2, LOC124900372, AKT3, CRADD, SLC7A6, LINC01870, IGFBP6, CETN2, ENSG00000279212, RNU6-1236P, HSD17B7, AC097532.2,
SRSF8, ENSG00000232848, AP000640.1, UGT8, CHRAC1, NPR1, KIAA1328, PRNP, ECM2, SMG7-AS1, AL049870.3, NTRK2, XPO7, FXYD3, RPS12, TPM2, SCAMP2, NUDT4, NDUFAF2, MRPL16, ENSG00000279605, TEKT1, CA11, ENSG00000268186, YPEL2,
PDHX, RYR3-DT, SINHCAF, CBR4, TEKTL1, SLC15A4, ITCH, ENSG00000267751, LOC101927896, RAD54L, PRKG1-AS1, MME, SGO1, SRP54, KRTAP19-3, LEKR1, PHF8, DEMA1, RPL36P10, NOXA1, TACO1, RN7SL418P, AC018926.1, ENSG00000242337, PMS2P3,
ZNF615, ACTG1, ITPA, BPTF, DKKL1, TRAF2, ZNF17, KAT7, RPL7AP60, TSHZ2, POPDC3, LINC02615, THEM6, ENSG00000259279, MIR3153, RNF157, LOC105377329, CCT6A, AC026202.3, ENSG00000280571, ACSS3, DGKI, RRP36, CHIC1, FER,
CD81-AS1, PIN1-DT, ANKRD13C-DT, BAIAP3, UQCRFS1-DT, INTS2, SIK3, A1BG-AS1, FBXO46, YWHAG, MYO1B, ZDHHC4, TLNRD1, TAF8, PDS5A, CITED2, TDRD6-AS1, LBR, MRPS12, BMPR1A, ENSG00000218502, RNF34, BCAS2, ARHGDIB, MTRFR,
TBC1D5, ENSG00000257252, SCARB2, RPS2P10, INPP1, FBN1, EXOSC10, RALGAPB, MIR3124, TTC7B, PELI1, OOSP1P1, LRRC74B, FZD2, USP1, AC005332.4, MAFA, RPL35AP17, LINC02613, UBXN2A, IGDCC4, ZNF311, TAFA2, SMIM12, VAMP3,
ENSG00000245059, AFF4, CTU1, PRDX5, EMC6, ZC3H4, NTAN1, PTPRD, ZNF385A, HCCS-DT, ENSG00000215905, MYPN, SSH3, SLC39A7, ENSG00000228750, ENSG00000166272, TRPT1, GPR37, RNU5F-1, LOC124906209, SNORA74, CCS, TJP2, MBOAT2, DRAM1,
ENSG00000269019, RPS12P25, FDX1, GGCT, EVI5, MRPS25, TBC1D22B, IDH2, AP003392.4, CD27-AS1, NUCLEOLIN, ZNF576, HPD, NAA40, RCSD1, AL160004.1, ENSG00000254182, EFCAB7, ENSG00000177738, PPP4R2, RIPK4, RN7SL299P, CHI3L2, ATP13A4, CLNS1A,
LOC102546299, ZNF646, SMIM43, ENSG00000269961, MIAT, ANKRD60, SLC35E2B, RASSF5, ENSG00000264920, MIR187, DMAC2, COPS6, ENSG00000243501, AFF4-DT, SAPCD2, ZNF787, ENSG00000272741, ZC2HC1A, ZNF774, DNAJC25-GNG10, MYO18B, USP6NL, SNORD55, TNKS2, EIF2AK1,
AC116366.1, HTATSF1, MACIR, OLMALINC, ALYREF, ENSG00000248128, WSB2, TUSC1, LOC105370792, RAPGEF4, LMBRD2, EXOSC3, STAT4-AS1, SDC2, HOXB6, ENSG00000272523, RNA5SP265, FAM221A, TMBIM4, SPRTN, AMN1, SLC27A3, RARS1, SCPEP1, PITPNA,
SUPT3H, PHF5A, MIR3935, AL451069.2, LRIG3, CYB5R5, AC079174.1, AP000347.2, AP003119.1, AL691403.2, SPINT1-AS1, HCFC1R1, PDCD1LG2, AREL1, KLHL6-AS1, FANK1, MRPL42, ENSG00000231584, TRIM13, FIRRE, CPSF6, ACTR10, ZNF260, TMEM198B, PTPN21,
SNAP47, DUT, PRR11, HMGB1P11, IGF2BP2, AL157392.5, ENSG00000239911, ENSG00000260282, ENSG00000223039, ENSG00000259943, JADE3, TASOR, RASGRP2, RNFT1, AP005432.2, OTUD3, AL357078.1, TTLL7, STK17B, POU6F2-AS1, USP6NL-AS1, ITPRID2, ENSG00000226965, AL365436.2, ENTR1,
STN1, CT62, MTMR2, GCNT1, MYBPC2, ENSG00000283549, SEC14L2, SCAND3, C1orf50, MED28-DT, AC005837.4, LACC1, NDUFB10, LIG3, CIP2A, POFUT2, DHX34, LCIIAR, GPD1L, ANKS3, SAT2, RAB27A, ENSG00000278400, PCSK6, ZNF239,
AL139161.1, AC069209.1, PLEKHJ1, ENSG00000212541, DDX21, ZDHHC6, AK4, AC027031.2, ZNF791, RNVU1-22, LINC00479, OSMR, ENSG00000251569, PLAT, CENPQ, PLPP5, BSN, ACER2, PPP1R12A-AS1, ENSG00000237854, NUP50, IPO7, TRAF5, TUBA1C, EIF4G2,
SFRP4, LAP3, SLC46A1, KDM4C, LLPH, ENSG00000230658, EGR2, ITGA2, SPOCK1, ENSG00000100101, MSH5-SAPCD1, AC079031.2, ZC3H12C, PDE4DIP, PRC1, ENSG00000248092, AC080013.5, EPB41L4B, STK39, RNU6-494P, PLPBP, ZFC3H1, SAXO6, ARHGAP15, AHRR,
FRS2, C19orf33, DDX39A, ZSWIM1, LOC101929305, FBXO3, ARHGAP26, DCAF4, AP2A1, ZNF316, ARHGAP18, ENSG00000258633, ENSG00000227295, CMBL, RNU6-8, DTNBP1, TLE6, LOC388282, FAM20C, H3C10, SDHAP1, SOWAHC, ENSG00000229167, PTS, LINC01231,
ENSG00000240050, CDC42SE2, RNF168, PHYHIP, RCAN3, PIGS, AC103843.1, LNPEP, SYT16, SEZ6L2, LCE3E, SNRPD2, LYPD1, C7orf25, HM13, MXD3, LOC100419318, NCBP2, MIR6130, SEC23A, ENSG00000231188, ENSG00000239809, LINC03143, CSNK1E, RNF38,
SPCS1, KPNA1, PAFAH2, DTHD1, FAM222B, ENSG00000176912, MARCHF10, RNU1-46P, GOSR2, OPA1, PARP8, TLE2, CIMIP6, CASP7, TTC27, AC084346.1, PRIM2, DENND2B, SRI, WDR38, MRPL4, ENSG00000111850, RNLS, ENSG00000233665, PNP,
ENSG00000257539, PLOD1, SACM1L, HDHD5, PPP4C, MIR4435-1, AC121338.2, INTS6, BSN-DT, CFAP57, YDJC, THBS2, AL109811.1, AC008667.3, GJA1, BDKRB2, CACNB1, NAAA, CAMK2D, ZBED8, SLC11A2, ENSG00000267518, GCH1, ENSG00000278004, TCTA,
FGF12, AC114928.1, ENSG00000272195, DRG1, RAB4B, EPHA2, ZFP2, CDKN2C, MED25, NR2C2, ITFG2-AS1, ATF7IP2, TTI2, SCO2, LOC124901405, TMC7, ENSG00000223745, AP1G1, KIF22, SLC6A13, TMEM248, CHD1, IQSEC3P2, PIK3R1, ZNF200,
CERKL, SERTAD4, ENSG00000255552, MTAP, ENSG00000278592, PHC2, HECW1, ANXA3, ENSG00000229766, CLDND1-AS1, ENSG00000260000, DHRS1, CLDN12, STK32A, AP3B2, FBXO44, BOLA3-DT, LOC124903629, SASS6, TOM1L1, EMBP1, ZNF852, ENSG00000253477, MTARC2, HOXB3,
SESN3, ENSG00000269681, R3HCC1L, ABCF2, FAM117B, RPL36A-HNRNPH2, ATXN2-AS, SLC6A15, LOXL1-AS1, XBP1, PICK1, LINC02166, UCHL5, INTU, LOC107987142, LMBR1L, LIX1L, ENSG00000267144, GALM, EFNA3, ENSG00000273015, RNF13, CDR2-DT, ACY1, ACVR1,
HARS1, ANKRD13A, ENSG00000260650, NDUFAF4, UBIAD1, METTL3, CCDC136, SLC38A11, VRTN, LINC03019, ERO1B, ANTXR2, AL138767.1, TLCD3A, SRRM1, PEX16, AC080013.3, SNAPC5, FKBP3, RTTN, ARPC1A, LOC101929106, ENSG00000277324, AP3M1, SPTLC1,
VPS13C, TTK, FADS3, KLHDC7A, RNY1P1, ANK2, SIRT3, EML2-AS1, VPS4B, AC023389.1, PSRC1, XXYLT1, SNX29, USP3, ZBTB18, BAMBI, DNAAF19, ENSG00000245750, SLC9C2, MAP2K6, CBX8, KTN1-AS1, ENSG00000205579, FAM110A, AL355306.2,
RUMY4, AL162724.1, UBE3D, MRPS24, ACYP1, DCUN1D1, HOOK1, SHLD3, AC022098.4, CDAN1, ERV3-1, BRAP, STAG3L5P, OAT, OVCA2, ZER1, SPTY2D1, AC128709.1, ENSG00000254124, AC016257.1, MYO5A, VEPH1, COPS8-DT, ARL9, RNU6-117P,
APTR, ENSG00000177337, NSMCE2, ENSG00000255292, HTR7P1, AC051619.8, ATG7, FSTL5, ENDOD1, CTNNA1, NLGN3, VCF1, ZBTB9, USP49, PXMP2, RANBP17, DHRS2, SLC17A9, ERICH6-AS1, ENSG00000257155, CRYGC, VWA8-AS1, CCDC171, ZNF529, HYI,
G3BP1, YAP1-DT, AC026803.2, RPL36AP32, AC006483.2, HRCT1, PSTPIP2, CFI, AC016735.1, DAB2, FLT3LG, SUV39H2, RNU6-560P, ENSG00000272205, ENSG00000278915, ENSG00000223653, TGFB2, AC027449.1, TMEM238, PRKAG2, CYTH1, ASF1B, GNL2, OSCAR, RPL37A-DT,
BATF, AFG2B, RPP38, RPL26L1-AS1, C9, NUP58, AC009403.2, IFT25, MYL11, AC012313.7, ENSG00000248668, TRIM56, AC007952.6, RNF138, ATP5IF1, GYPC, UTP3, MROH1, CXCL3, MARK1, CEBPB, OR8A2P, ENSG00000232474, ENSG00000212127, AC239799.1,
GRK3, ADO, MICOS10, FO704657.1, AL353803.4, FAM111A-DT, TSEN34, TRIM26, SCARB1, CCHCR1, ANK3, SH2B1, AC126118.1, PRRC2C, FKBP9, ENSG00000205361, MARK3, FBXO42, BNIP3L, SERHL2, STPG1, SETD2, ZNF639, RNU6-657P, AC012485.1,
DZANK1, RETREG2, MIR4495, TDRP, C5orf24, SCAF1, GCDH, SPIDR, COX10-DT, ZNF438, LOC105372143, ENSG00000229360, BASP1-AS1, CCDC86, POM121, EEF1A1, ENSG00000231711, FAM228B, NMRK1, CPNE8, PPARD, HACL1, SKP1, SSPN-AS1, BICD2,
MYT1L, ZW10, ENSG00000273331, MRPS11, MAGI2, DYNC2I1, UNC79, ABCB6, IFI6, ENSG00000262304, LOC100652758, ENSG00000231793, YAE1, EPHX2, DRC10, RAB17, ZBTB43, NDUFB5, AL139246.4, SORBS2, PSME2, ENSG00000270499, PGM1, AC010336.3, AGPAT5,
RNU7-104P, NIPSNAP3A, AC093702.1, AC113608.2, MOSPD2, ENSG00000197376, TXNL4B, IZUMO1, UFM1, NUP155, TANGO6, FBXL20, RCN3, LINC01775, CCT7, AFG1L, INPP5B, ENSG00000264772, KLHDC2, RNA5SP155, BTG2, PCBP4, ECHDC2, CAPN1, CHEK2,
EPS8, LDLRAD3, NOXO1, CLMN, AP001432.1, ADAMTS7P1, ADAMTS15, PPP4R3B, SUOX, AL358933.1, MT-TV, CKB, APC, MIOS, GID4, ENSG00000259450, H2AZ2, NT5DC1, NME7, STK26, CCDC88C, MBOAT7, HIST1H3B, MYCL, NPC2,
ATG4B, ENSG00000267174, PROSER2, STX8, ZNF195, ATL2, CSNK1G2, KANSL1, BZW2, DGAT1, CTRB2, STARD5, DECR2, BTF3, GPATCH4, LOC105376588, ITPR3, QTMAN, CBR3-AS1, C17orf75, RYK, DENND3-AS1, TSPAN17, RN7SL837P, LINC02098,
POLR3A, SLC35D1, NCF2, KIAA1586, STK3, PBRM1, LINC00460, ODF2L, ABHD17B, DTD2, EXOC1L, NSFL1C, DDIT3, CCDC13, ENSG00000233836, SDHAF3, GGH, MPZL3, AL136982.7, TAF1A, RPL22, LRRC58, CAPS2, IL17RD, GPAA1,
RPL21P95, ZFP90, UBR4, MIR9-3HG, TAOK3, RNU5B-1, DENR, CLSTN1, MIR1289-2, SH3TC2, ST6GALNAC6, RNF217, FLT1, CA13, RLIM, PAX3, DDI2, UQCC3, RN7SL217P, CLDN14-AS1, MRM3, ENSG00000105889, TCHP, CRELD1, TTC23L-AS1,
TMED7, FAM135A, RAG2, VRK1, YAP1, DCTN4, MIEF1, AC008738.5, MFN1, ENSG00000265460, CCDC22, ABHD14B, HK2, GTF3C3, NUDC, LUC7L2, PDCD2, SUMF2, NOC4L, HASPIN, STRN, LINC02016, CHD6, GLUD2, ENSG00000272721,
ABCA9, AHSA1, CERS2, ENSG00000236156, SLC2A8, ENSG00000259577, RNU6-1013P, BLVRA, ARL13B, FAM151B-DT, PKD1P6, DYRK1A, DMPK, BFSP1, ENSG00000258529, SLC24A3, CEP135, ARMH3, ENSG00000261553, CDC14B, GABPB2, CACFD1, PICALM, RNU6ATAC, MIR4522,
AL035420.3, PRKCG, RNVU1-7, PCNT, RNA5SP180, MGLL, ENSG00000254692, ZNF32, CASP3, TP53I3, GSTM4, ENSG00000282278, CNTNAP2, D2HGDH, AL136301.1, CEP85, AL606468.1, HIBCH, LOC124902101, ENSG00000225216, ENSG00000235497, ZNF461, ENSG00000267416, ZNF783, CREBBP
